cellular response to organonitrogen compound (GO:0071417)
Caenorhabditis elegans, WormEnrichr library Coexpression Predicted GO Biological Process 2018

Set type: genes predicted for the term from their co-expression with genes already linked to it

Genes (200):
npr-17, tom-1, pdfr-1, abts-3, gpa-2, mgl-2, cle-1, mec-17, ubc-21, sol-1, lgc-30, lron-14, nhr-6, lgc-38, deg-3, npr-4, flp-18, rab-3, mec-2, rbf-1, gar-2, flp-3, twk-7, ser-2, unc-17,
tag-180, acr-2, npr-28, ceh-23, sad-1, unc-9, avr-14, flp-7, tbc-16, kvs-1, snet-1, ins-3, F10E7.9, ida-1, che-12, rga-6, nlp-14, kcnl-2, irk-3, cha-1, Y42A5A.1, dop-2, plc-1, ins-1, acy-2,
egl-2, sng-1, gnrr-4, sta-1, unc-41, unc-58, lite-1, marc-5, sulp-1, K11H12.9, unc-10, daf-37, slo-2, gcy-23, flp-13, npr-3, mec-7, unc-86, twk-29, gpa-14, F21D12.3, M03C11.1, mec-1, unc-18, acr-19,
flp-11, egl-36, eat-4, mec-18, npr-18, flp-1, lgc-57, clip-1, gcy-32, lgc-58, gpa-7, aat-5, twk-17, sra-12, tig-2, lgc-10, gbb-2, unc-25, acr-12, klu-2, unc-2, dat-1, scd-2, dkf-2, ccb-1,
nca-2, lgc-4, gpcp-1, snt-4, jnk-1, odr-10, cpna-4, odr-3, cwp-5, dop-3, ptl-1, capa-1, tbc-18, cho-1, gcy-15, rgs-1, ckr-2, tyra-3, sbt-1, F54C9.7, trp-1, lgc-39, snt-7, flp-12, srh-130,
egl-47, rab-37, unc-79, gcy-18, nphp-2, K09E9.4, flp-9, unc-80, cal-4, unc-14, egl-21, lad-2, aex-6, ubc-17, lgc-46, pde-3, glr-1, trk-1, glc-3, gar-1, ift-139, cpna-5, unc-31, unc-77, ckk-1,
mec-4, flp-8, nlp-1, npr-27, mapk-15, twk-43, klu-1, olrn-1, lgc-41, lgc-50, snt-1, snt-3, snt-5, unc-103, mps-1, camt-1, mod-1, mec-9, irk-1, ncx-4, pde-1, cdka-1, mec-10, dop-5, bug-1,
amt-3, madd-4, lgc-56, qui-1, unc-13, nmr-1, gbb-1, trp-2, glr-5, daf-38, mgl-3, tbc-8, cab-1, pde-4, unc-104, unc-36, unc-7, dop-1, cmk-1, gcy-8, npr-16, snn-1, unc-47, tyra-2, syd-1
